negative regulation of cellular process (part 1 of 2)
Homo sapiens, Harmonizome dataset GO Biological Process Annotations 2015

Any process that stops, prevents, or reduces the frequency, rate or extent of a cellular process, any of those that are carried out at the cellular level, but are not necessarily restricted to a single cell. For example, cell communication occurs among more than one cell, but occurs at the cellular level. (Gene Ontology, GO_0048523)

Link: http://amigo.geneontology.org/amigo/term/GO:0048523
Set type: biological process

Genes (3707):
TLR3, CLASP2, TMEM59, TET1, HDAC2, PPP1R26, TOM1L1, NEDD4, CDK7, NONO, TRAT1, DNAJA1, BCL11B, HEXIM1, RAP1GAP, HIGD1A, HEY1, ASF1A, LTBP1, ADD2, GSK3B, PPP1R1A, NME6, ANGPT4, INTS3,
INSIG2, PDCD4, REL, FEZF1, HTRA2, RGS9BP, EIF4A2, ERBB3, PSMB10, CCN3, PDGFB, ACTC1, BTG2, GPR15LG, LRSAM1, SCAMP5, EPS8, KATNB1, SRCIN1, IL4R, ARF6, SFN, CPEB3, BTG4, PALB2,
CDAN1, TMC8, RAD18, GNG4, UBA52, SLC27A1, NRBP2, HMGXB4, CD33, ABCA1, EPAS1, PKD2, RGSL1, CHERP, TRIM33, GDF11, SIGIRR, NAT8B, ADM, GRK7, HCRT, RASAL1, TRIM54, AIMP2, LDB2,
RBL1, NDNF, DLG5, XPO1, IL1A, SF1, RBM4, IER3, HOXC8, RAF1, MXI1, IL2RA, CGGBP1, ZGLP1, UBC, POLR2I, MAPK14, BMP8A, OPTN, ZNF148, TLE5, CDK5R1, TFDP1, UIMC1, GRM8,
PRICKLE1, ZNF703, INVS, ACKR3, STAM, VTN, ECM1, TSC1, SEMA3E, TRAF7, RLIM, CRIM1, CAB39, NKX6-3, KLF15, DPYSL3, SNW1, TACR2, IL18BP, SECISBP2, HES3, NAT8, DLX1, PGLYRP3, NR2E1,
MAG, WFIKKN2, GPR173, ATG14, OFD1, COL7A1, TCF7L2, NPC1, TBX1, WWP1, HCFC2, CDX4, ELL, HOXB8, KIRREL1, ERP29, PGLYRP1, PTPN23, APOBEC3B, KDM3A, KDM4A, RGS2, NFE2L3, TIGAR, HTT,
LRRC17, PHACTR4, RHOB, SOCS1, KLK14, PDE3A, ADARB1, PARD3, DUSP4, BASP1, PER3, UBE2I, TRPV4, TRIM5, OSR2, GATA2, HMOX1, MID1, SEMA4D, PRNP, ZC3H12A, SPDEF, WFIKKN1, SNX14, RBCK1,
SFRP1, THRA, CASP8AP2, OVOL2, CD27, TOB2, TAF6, LCK, LATS1, CLU, CDK10, GIPC1, TBX3, PIN1, SRSF6, PARP10, DHX34, HMGN5, FOXC2, STAT1, GFRA2, HMBOX1, LRPAP1, ELFN1, FGF2,
NANOS3, RAG1, RHEB, PRG4, NFKB2, VNN1, HAND2, PABPC1, CST11, SKOR2, APOE, STC1, SMARCB1, TNFAIP3, CACTIN, HDAC8, ARAP1, USP14, BST2, LIMK1, SPART, TNFSF18, RAP2C, MTA2, CASP3,
BAZ2A, PSMC6, RAP2A, DUS2, ADAMTS18, GSTP1, HBE1, NKD2, SMAD7, HRAS, FGF8, DNAJC15, AQP1, SUPT5H, NPR3, ISG15, SH3RF1, PRDX3, ADIPOR2, EPC1, LRP6, NOS3, FKBP15, ZEB2, FOXF1,
MLLT3, HR, IBTK, MYO18A, MAGI2, KCTD13, SPTB, NR2F2, SEMA5A, RAB7B, PTPN1, IGFBP7, PFKL, AIF1, PPP1R37, BAG3, CXCL1, ANKRD26, ZNF12, RMP64, TGFB1, IRF2, CRLF1, PTPRG, SNCB,
SCMH1, ASIC2, SOCS3, KHDRBS1, MECOM, UBB, ABR, SLIT2, PDE5A, PIK3IP1, ADORA1, TEX14, SERGEF, MLXIPL, ANAPC10, SIX5, BUB1, HMX1, PKMYT1, NTRK1, PSMB8, GDF3, ELK3, GMNN, BARX1,
TSPO, WT1, JAG1, PLET1, SETDB1, ZFYVE19, E2F8, DUSP21, ADIPOR1, DUSP1, MED7, TCAF2, RIPK2, BMP7, DPPA3, OMA1, PROX1, GRIA1, SSTR1, RHOA, VWC2, KDM2B, TOP2A, SATB2, MICAL1,
TRABD2B, SERPIND1, RCOR2, CFDP1, AGT, ORMDL2, INHBA, LMCD1, ITIH4, ABHD6, ADAM10, HIC1, HSF4, TWIST1, PELI3, MEPCE, TERF2IP, OASL, PPARD, DDB1, PRKAR1A, TLX3, C1QTNF12, DRD1, DNAJB6,
PTPN3, COL5A1, EAPP, PSME1, NMRK2, SUFU, MDK, HERC1, RUNX2, CDC73, XRCC4, LECT2, ACD, PTPRC, LEO1, WNT3, CLMN, SCYL2, EVI5L, IVNS1ABP, CTNNBIP1, ZBTB33, KMT2A, TRDN, GATA1,
NSD3, XBP1, CARD19, SLC24A5, CEACAM5, STXBP5L, SYTL2, ZNHIT1, NEDD4L, NAA15, LRP1, ITGB1BP1, CDC5L, MAPK12, GNAQ, STK24, EEF1E1, DEPTOR, RNF2, MEF2A, PDGFA, P2RX7, DNAJA3, RBM26, PIP,
PIK3R1, AXL, ATOH1, TCERG1, NAB1, PLA2G2A, TENM1, GRB7, PIK3CA, BFAR, MTMR2, PLK3, FBXO43, HMGA1, SLC40A1, PRKRA, ZNF675, STK4, API5, TOP2B, TEX11, PTH, OGA, CIITA, ZC3HAV1,
IQGAP1, FAM3D, S1PR3, CDC123, ASPH, MCPH1, MED31, TINF2, CIDEA, ANKRD27, STMN1, PCIF1, ITIH5, MIA3, TMPRSS6, BCL11A, TXNDC5, TRO, CLIP3, CBX3, ERCC5, LIMA1, TRIM15, GPNMB, LIMD1,
IL6, INSL6, CHEK1, FABP7, PPP1CA, ZHX1, CGREF1, CAMSAP3, ALKBH1, DPH3, NOC2L, FZD1, TLX2, RBP4, RGS7, NKX2-1, CDYL, GZMA, ABCA7, RENBP, SRPK1, WASHC2C, FGF13, CREBBP, SESN1,
MORC3, PLPP1, CHL1, APOBEC3C, CSNK2A1, YWHAB, RNF20, ZNF350, GPC3, PSMB4, NR1H4, APCS, CHP1, LEPROT, PHLDA3, IL18, APBB1, ZNF174, PSMD3, ZP3, PPP4R4, TMOD3, IRF2BPL, BCR, PKIB,
KDF1, GPR68, EPB41L5, ELF1, PRKN, IFT88, MAP2K6, ATAD3A, CETP, PDCD1LG2, LEPR, C3, PSMC2, USP4, DAPK3, UCHL5, XCR1, BAG1, SPOCK1, ATF4, WNT3A, NAA35, EREG, FGFRL1, FASTKD4,
MISO1, DUSP26, MED25, H1-8, RECK, KLF13, POLR2C, TMF1, DAP, IFNL3, GCM2, DCPS, DEAF1, WWOX, STAG2, IRS1, CLEC5A, CHCHD3, SPRED1, FOXA2, SERPING1, HMG20A, TRIM71, DNM2, SPECC1L,
HIF1A, BCL2L10, WWP2, SP100, GPRASP1, LHX9, ZNF91, PEX2, TRIM13, BRINP2, ATP5F1A, HLX, TRIM8, EGF, DRD3, COMMD1, HELT, GRIK1, TGFBI, CDH5, BIRC2, RIF1, PSMB11, WFDC10A, TNFRSF6B,
ARHGEF11, ZHX2, MDM2, KRAS, SRSF7, CUL4A, GZF1, CNMD, NR6A1, PACSIN3, CRLF3, TAF1A, NEIL1, B4GALNT2, AMBP, BRCA2, CREB3L1, AICDA, CNOT9, SMPD1, CXCL13, CDKN2AIP, SDHAF2, HPGD, FIGNL1,
DVL3, RGS4, CBY1, PLAAT4, NCK2, ADAMTS1, KDM5C, TRIM25, MED27, HINFP, BNIP2, PDCL, UTP20, ATG7, CACNA1A, PAX2, CNST, DPP4, ZNF16, DLK1, CCNF, NRIP1, COL4A3, SIRPG, SIRT7,
KLF12, FOXO4, SSTR2, ANGPT1, MYL2, PRDM1, ACTN2, IDE, PAX3, PTBP2, SLIT3, PSEN2, NAA16, SHANK3, BIRC6, TAX1BP3, BAG5, ACHE, NHERF2, GRM2, NUPR1, MID1IP1, MPHOSPH10, TRIM39, FEV,
BTBD10, NKD1, GATAD2A, MED24, FOXH1, ZBED6, CPEB4, MEIS3, MTDH, ITGA6, CCDC85B, OLIG2, WAS, EI24, STK3, PRKAG1, SLC9A1, CSTA, PRKCQ, NHERF1, WNT16, UBP1, SRGAP2C, KNTC1, DEDD2,
BPI, CDKL3, EGR3, MLF1, MAP2K1, ACVR1B, APC2, PDE3B, PPM1E, DYRK1A, SBDS, PPP1CB, ATR, HMGCR, CC2D1B, NF2, COX11, ZFP36L2, AEBP1, INCA1, MET, GREM2, RGS6, ZNF274, CBX5,
CCL2, VIP, SIN3A, CXCL10, PXDN, VIL1, FGF19, FURIN, MKX, COL5A2, UBASH3A, CCL23, NKAP, RAD1, PBK, RAMP3, PRAMEF2, ITPR1, MMP3, FAIM, RPS14, MTF2, GLI1, MYO1F, CBX1,
COL3A1, RTN4, PSMD10, DNAJC1, RRAS, CD40LG, THOC1, HSPB1, AKR1C3, ZHX3, PIM1, DCSTAMP, PHOX2B, XRCC5, SH2D4A, CST9L, RCOR1, CD59, PBLD, RFX3, WNT5A, ASPN, CBL, SRC, MCC,
TMSB4Y, LOXL2, CTDSP1, TIPIN, SNX25, WWTR1, ADAM15, MDM4, TRIP12, SRRT, CGRRF1, B4GALT1, SUDS3, GOLPH3, WFDC2, ZBTB17, AGAP2, IL33, AVEN, MSC, GSN, OLFM4, TLR9, S1PR1, GDPD5,
ASTL, AHI1, LMTK1, BRMS1, NOTCH1, NFKB1, PARPBP, FOXE1, BCHE, CSRNP3, CHRDL1, TNFAIP1, DYRK2, XCL1, IL1RAPL1, HEPACAM, WFS1, ANAPC5, XIAP, PSMD14, MAPK1, ZFP90, ADRB2, IFITM1, BATF3,
RARRES1, TSKU, PTPRU, TFPI2, CLTC, SFI1, LRP4, PF4, TRIOBP, ZNRF3, NRARP, MFN2, IFNL1, AP2S1, CCL21, ULK1, PTBP3, RBM15, SMARCA4, NR1H2, CAPZA3, CER1, ASH1L, TNFRSF21, PAXBP1,
FOXD1, GABRB2, PMAIP1, ALB, EED, TTC3, SOX9, TCF21, STAT5B, KDM1A, HTR2B, B4GALT7, NPFF, PCM1, DACT2, EFNB2, GLIS1, SON, HERPUD1, RARA, REG3G, THOC5, ZNF254, TERT, LGALS3,
MAVS, PKDCC, BIRC3, SPINT4, TCHP, ASS1, MMP28, APIP, MRE11, GAS2L2, BCDIN3D, TFAP2C, ASCL2, PAFAH2, NOX4, ZNF358, SPRY2, ERO1A, FGF23, PSMA1, TGFBR1, PTPRK, FBXO7, AR, TXNIP,
IL19, NR2F1, PPARGC1B, FOXA1, LOXL3, LDB1, TNMD, RBX1, PSMD1, KIFAP3, SLC25A5, IRF4, DAD1, PPP2R5A, PRKDC, MAF1, ABL2, CPAMD8, E4F1, EPCAM, RIOX1, PLN, TWF2, PAFAH1B1, CAT,
FHOD3, CAV1, AKAP10, PLIN5, MED21, RGS21, SETD1A, NAA38, TCF3, RAP1GAP2, PTGES, LHX4, DDR1, PRTN3, RASSF1, GJA1, NCK1, ALOX12, AJUBA, YWHAQ, LANCL2, TRIM26, ASXL2, TBL1Y, SAMSN1,
POLR2G, HOXA2, HOXD9, ZNF425, SERPINB9, TIPRL, RNF149, PMEPA1, DTX1, CRH, DKK2, CAPG, PPARG, P2RY12, PRMT6, BBS12, BLM, NIPBL, RBM15B, SFRP5, MNAT1, POR, CIRBP, PEX14, VPS72,
AXIN2, ACTN1, IAPP, CFLAR, PRDM8, TTPA, HAT1, FAP, STK11, NDUFA13, SATB1, GRK1, KEL, CD2BP2, MYCN, PPARA, DVL1, ENPP7, SOX18, SAMD11, RAP2B, SERPINA7, CCNA2, IL31RA, ATXN1,
PLAC8, SUPT6H, SETMAR, POLR2F, TNIP1, TLE2, CAV2, SPINT2, ESRRA, MPHOSPH8, ZNF189, TSHZ3, SLC6A1, HELLS, TBXT, IFT80, HSF1, VSIG4, SYF2, FBP1, SMYD2, WNT9B, TBX15, ANGPT2, MYOC,
MLLT1, SERPINA10, TMOD1, TRH, CIB1, FBXO2, ZNF423, MTA3, SINHCAF, TRIM28, IFNB1, SKIC8, CNOT2, RUNX1T1, TSG101, POU2F1, C1D, MGMT, NDUFAF2, GRIN1, SRF, SYVN1, CRYAB, CREBRF, FOXO3,
FKBP1A, CD274, DAB1, GIGYF2, MADD, HOXB3, GDF9, GBA1, ESRRB, SLPI, FRZB, TIMELESS, FBN2, ESR2, PRKAG3, YWHAH, FGFR1, CERS1, ADAMTSL2, ARFGEF1, NFIA, LGMN, EIF4EBP3, ARID4A, HSPA2,
SAP130, PLK1, CDX2, DNMT3A, PTK2B, SULF1, ADRB3, NR1D1, CXCL8, PEA15, SRP9, CSNK2B, MICA, FOXD3, SLC25A4, PAK1, VSIR, PRDM6, TRABD2A, SIX1, EID1, LZTS1, PIAS2, TBX22, CHGA,
SPI1, NTF3, MBNL3, PSMA5, IFI27, DMBX1, RASSF2, PPP1R36, HDAC9, EIF2AK2, FXR2, GCNT2, IFT172, UBR1, DCC, STAT5A, CILP, SORL1, PPP1R16B, SOSTDC1, ING5, PSMA2, RAPGEF2, ITIH1, PLSCR1,
WDR81, SERPINA6, TMBIM1, NKX3-2, BAP1, PSMD6, CABP1, AGO4, LBX1, NTRK2, CCL5, HNRNPAB, RPS27L, KIAA0319, TMEM132D, BNIP3, LIN28A, CNTFR, BAG6, NHERF4, PBX1, KCNIP3, ITCH, NKX6-1, FMR1,
EIF4E2, PADI4, NPPC, SLC6A4, CARD14, NKX2-5, PPFIA1, CHMP2A, PTGIS, ELL3, EFNA1, PROC, POLR2L, SETDB2, ARID1A, DRD4, ORC2, SOX5, PDCD10, PLPP7, ANAPC11, CIPC, MXD4, RASAL3, RASSF5,
GFI1B, PRKCI, CCNK, APBB2, PSMB2, FOXC1, APOC3, CDK5RAP3, FOXP2, MYD88, C5, RASA3, TRIM11, PIK3AP1, TOPORS, RIOX2, BCLAF1, PRKCG, BTLA, TWIST2, ROBO1, CRHBP, BCL2L2, SBNO2, CTTNBP2NL,
BDKRB2, ANKRD33, CCNT1, ACVR1C, IL10, BMAL1, PAX4, PSMC3, ARAP3, AMER2, ADAMTS20, SIRT4, COMMD7, NRIP2, KLHL20, GLG1, SLC24A2, SIX4, C1QC, TARBP2, MDFI, CHEK2, POU5F1, POLR2K, USP15,
MAP4K4, INTS1, EPO, CCL25, TBL1XR1, LMTK3, CHMP4C, SMARCC2, HTR1E, OGT, GRB10, P2RY13, NOG, DDIAS, TP53I11, SNCA, IL24, CHAC1, CAPZA1, RUFY3, RPS6KA6, GOPC, EIF4G2, TIMP3, PAG1,
ID4, GRM3, P2RY1, HES1, STXBP3, FBXW7, CDC23, BCL6B, DAB2, HSP90B1, MDFIC, WFDC5, NXN, CYP26B1, PTPRJ, OPA1, CEP43, HOXA5, SPTBN4, MEN1, RNF126, SOX15, GADD45A, TGIF1, PPM1A,
CNTN2, LCOR, HTATIP2, DYNLL1, EIF3E, IL36RN, ARNT2, ERF, RBBP4, PRMT1, ST20, TRAIP, APCDD1, EDN1, HIGD2A, TNFSF14, ING1, PRDX4, SERPINB8, IGF2BP1, NPY5R, ZFPM1, PRKD1, NRG1, MIF,
EIF4EBP2, P3H3, BTG1, TFEC, BCL10, NEURL1, CBX4, APOBEC1, FAM111A, STRN3, PLEK, UMOD, WIF1, SOX11, CLSPN, DHCR24, PHF1, LPIN1, BECN2, HIRA, NBN, FXYD5, PIWIL2, PLAAT3, GPRASP3,
COL1A1, ZNF345, KIF20B, BAHD1, IFITM3, DSCAM, GATA4, TXN, CSTL1, NPHP4, RASD2, LITAF, EIF2AK4, KISS1R, MECP2, SMARCA2, IFNG, COL18A1, PON1, PIAS4, OLIG3, MAD1L1, MYPOP, SFPQ, TBP,
RPH3AL, RORC, ADNP2, SMAD6, SLC35C1, IGF1R, CTR9, NUAK1, FABP4, ZNF205, GFAP, VAT1, EIF2B3, HDAC6, CCN4, GABBR1, VEGFC, XRCC6, AP2A2, TSC22D1, AMER1, MIEN1, DLG3, SPINK8, MILR1,
PARK7, RNF43, PKHD1, GLI3, HUS1B, LDOC1, AZGP1, PAX9, CSTB, SPINT3, TNP1, SPEN, PARP1, SMYD3, ADGRV1, CYP2D6, ZMYND15, SIRT5, DUSP14, DRC4, TFCP2L1, LCMT1, RARG, MAPKAP1, RASA2,
OAS3, SIRT2, HNF4A, PRKACA, TESC, CNR1, NFKBIL1, TIE1, RFX5, WDTC1, NCKAP1L, ZC3H14, RPA2, H2AC6, COPS2, MACF1, CDH2, XIRP1, WWC3, AVIL, NBR1, SMARCA5, CIC, ZBTB14, NR1I2,
PDE8B, PI3, CXCL14, LIF, MPO, MTERF3, RPS13, CASP2, POU2F3, INPP5K, PAIP2, PSPC1, IFIT1, SREBF1, EMD, PI16, SERTAD3, TRIM67, NPVF, TP63, ULK3, PFDN5, DEDD, DND1, STK38,
CHRDL2, HRH3, FLT3, ESR1, KLF4, DKK1, TRIB2, FCER1G, ASTN2, ADGRG1, BHLHA15, ASB1, PTK2, SOCS7, ZBTB18, LIMS1, ZNF593, POLR2E, ACER2, HHATL, FUOM, ZWILCH, BCAS3, PRMT5, TMOD4,
LRRTM1, HES7, CNTF, PRKAA1, RSF1, NUMB, PRKCA, MT3, ESPL1, APLP1, PSMB9, CAMK2N2, SFMBT1, ZNF207, NUAK2, MED14, ANAPC1, KIF26A, CDKN3, PSMD2, ADH7, KLF10, IL36G, BACE2, HLA-G,
FNIP1, EZH2, MTSS1, PRDX2, UBE2D1, BCL9, BMP5, ZNF93, ZNF8, ZNF282, KIF7, TBX20, NPPA, ZNF639, WFDC13, NAB2, KAT6B, FOXP4, MED10, MBD1, RASAL2, EPS15L1, NIBAN1, ZFP36, NKX2-6,
INSM1, PAX8, DOT1L, KIRREL2, P3H1, ERRFI1, ENPP1, TMOD2, SMURF1, CTBP2, PIDD1, PHF2, CHMP4B, ZBTB46, IFNA2, VSX2, PRKCB, CALR, SLN, NEUROD2, EN1, TNS2, PURB, LEP, PAX5,
CST6, CREB1, RYBP, IL33R, ALX1, DUSP5, CSNK2A2, UMODL1, PPM1F, PTH1R, SYNCRIP, KMT2D, GRXCR1, ST7L, SERPINB7, NR3C1, TIMP1, IFNW1, DNMT1, MYOG, UHMK1, STK39, SERPINA9, EGR1, MED12,
ARHGDIA, LMNA, DLG1, PRKAB1, SPP1, IL2RB, FAIM2, USH2A, NLRP3, BHLHE41, ZNF540, BRAP, ETS1, YWHAZ, ADNP, TULP3, COL2A1, AP2M1, SNX13, CDK4, APOBEC3H, PPP1R27, SPINK1, AVPR1A, FBXW11,
YWHAG, SSPOP, PKD1, NR2E3, GHRL, SAMD4A, CDC16, ZNF536, RNF168, SUPT4H1, LOC102725035, LPAR1, HMGB1, LYN, POLR2D, LPCAT1, FOSB, AATF, SELENOS, CREB3, HEXIM2, GRM7, GDF2, TARDBP, LZTFL1,
TFF1, PCGF2, MAEA, CST8, SERPINB1, LYPLA1, SOCS2, NOL3, TMBIM4, NCOR1, ICAM1, DDX5, PSMD13, SERPINB4, PDCD6, GPS2, RARB, RASA4, PRDM16, WNK2, RGS9, GSTO1, DDX3X, FEZF2, BAK1,
FXR1, VWC2L, VPS4A, IGF2BP2, LRP8, YBX2, TPCN2, BMPER, PSMD8, DYNLT1, LAMTOR5, CCAR2, SPINK6, CREG1, OSGIN1, SEMA3A, SSX1, NDFIP1, EGFR, DDIT4, MAP6D1, PRDM4, PGAP2, CLCF1, CDH1,
SRSF12, IL13, PPP1R1B, AIDA, ARHGEF15, MBIP, SFRP4, CDHR2, CX3CR1, TYRO3, DAXX, HMGB3, DRD2, CARMIL1, PLCB1, WNK1, SPINK4, ANAPC7, C5AR1, REG3A, CNTN4, NKRF, GABRA5, SERPINE2, CEND1,
ZNF366, CD37, PDK4, RAD17, APOD, G3BP2, WTIP, AGTR2, VILL, CD300A, MED30, BNIP1, SPTBN2, MYB, DUSP22, SCRT2, MEF2C, NLE1, RB1, HNF1B, TRIM21, RITA1, STRAP, WNT11, CDK5RAP1,
FGB, PTX3, TPM1, BTG3, NOD2, ANKRD2, PCGF6, CAVIN3, ZGPAT, PLXNB1, BHLHE40, SPRED3, ETS2, GPATCH2, MTBP, TRIM40, CD44, APOC1, TCEAL7, ASXL1, TOM1L2, RNF8, UBXN1, MRTFA, PTPN11,
VLDLR, PRKCE, CSK, HSBP1, DHRS3, NELL1, PRKAR2B, SOX14, PLAT, HSPA5, XAF1, PPP3CA, NPM1, ANG, NMB, BUB1B, H1-5, PNPT1, BEND6, FCN1, SH3BP5, ADRA1A, PSMD5, LZTS2, WEE2,
SMAD4, CARD17P, AMBRA1, MBD4, SNAI2, MARVELD3, PER2, PRKCZ, ZNF217, NPRL2, YY1, GRB2, ENC1, WAPL, THAP12, LINGO1, PALM, TRIM59, IGFBP3, PRDM14, TRIM27, SSTR4, DST, LRRTM2, SETX,
ISL2, POLR2A, CCR2, TPR, NIF3L1, CST1, CLIC4, ATP8A2, PSMB7, SKI, NLRX1, MAP3K10, KATNA1, RFX4, RIMBP2, DHRS2, PSMB3, GLIS3, GPD1L, PPP1CC, RTF1, LRRK2, ARHGAP4, SENP1, PACSIN2,
PRAMEF17, DBNDD2, PPP1R9B, DNAJB2, SHH, ATM, JADE1, UBE2B, BDKRB1, TFAP2A, PSMC5, ATAD1, PLXNA3, BMPR2, RBM42, EYA1, KRIT1, SYT11, MSTN, BCL2L12, PRELID1, IRAK3, HRH4, CDKN1B, ACVR1,
TFF2, BRINP3, KIF25, JUNB, DAG1, PTPN6, CAB39L, SART1, ARID5B, ANKRD17, MAPK7, PAK1IP1, TAL1, PTEN, GATA6, SERPINB11, BACH2, IP6K2, PSMF1, CRHR1, RIC1, ELK4, SRGAP1, CTNNB1, HECW1
